Organism: Bos taurus
Source: Gene Ontology annotations
Aspect: molecular function
Evidence codes: EXP inferred from experiment; IEA electronic annotation

Genes annotated directly (1):
- HOGA1: enables, EXP PMID:1587831; IEA

GO term: (4S)-4-hydroxy-2-oxoglutarate aldolase activity
Catalysis of the reaction:(4S)-4-hydroxy-2-oxoglutarate = pyruvate + glyoxylate. Specific for the (4S) enantiomer of 4-hydroxy-2-oxoglutarate.
Identifier: GO:0106009
Parent terms: is a oxo-acid-lyase activity
